Organism: Homo sapiens
Source: Harmonizome dataset CTD Gene-Disease Associations
Set type: disease
Association: gene-disease associations by manual literature curation
Measurement: association by literature curation

Genes (1029):
EPO, RPL27A, SLC46A1, CSF3, DHFR, TNF, CASP3, ABCB1, CYP3A4, IL6, BCL2, CDKN1A, CAT, GSTP1, CD44, IL4, TP53, CDKN2A, CDK2, BCL2L1, NOS2, BAX, H2AX, IL1B, CASP9,
ABCG2, FAS, ALB, CASP8, MYC, CDKN1B, F3, ERBB2, ABCC2, SEC31A, ABCC1, CCL2, PARP1, MSH2, CASP7, ALAS2, MPO, RELA, MYBL2, IFNG, RB1, FOS, VEGFA, GSTM1, PCNA,
SOD2, SLC3A2, SLC22A2, SLC22A7, CDC25A, TFDP1, APEX1, ADM, DDIT3, GADD45A, IGFBP3, CDKN3, UNG, CDC25B, CCNB1, HMOX1, CCND1, PHLDA3, NFIB, CDC6, ABCC3, PTGS2, PPP3CA, MBP, MGMT,
CHEK1, MCL1, SLC16A1, ISG15, FKBP5, ADA, ALDH1A1, ARL6IP5, AKT1, LMNB1, RAD50, MAPK3, PIGA, MAPK1, RAD51, S100A8, NR3C1, IFITM1, CCNA2, PLSCR1, JUN, BBC3, GRN, COL1A1, GRB7,
ATF3, CCND3, SLC22A5, BDNF, CYP2C9, CYP1A1, BTG1, RFC3, HBB, NFKB1, CDK1, STAT3, GJA1, TGFB1, CITED2, FGF2, LGALS1, E2F1, ARRDC2, BTG2, CDKN1C, INHBA, ODC1, SLC2A3, DUSP1,
TAGLN, TRIB2, AKAP12, TAP1, MTHFD2, CTSL, NBL1, BIRC5, HSPB1, TFAP2A, TNFRSF10B, CXCL12, SPARC, IFIT1, ST3GAL1, CCNE1, CXCL8, EGFR, KIF2C, ASS1, DCT, XRCC1, FYN, PLA2G4A, LSP1,
CYP2D6, DKK1, LAMC1, EIF4A2, F8, GSTT1, CCNG1, APP, HPRT1, SEPTIN4, SLC7A5, OGT, RRM2, FST, BTG3, LGALS3BP, EIF4G3, SLC16A2, TOP2A, IL1A, PPP1R15A, FOXN3, AP1S2, EDNRB, HSPA1B,
BRCA1, XPC, ATP1A1, STAT1, ENC1, SERPING1, EDN1, LHX2, KLF4, MAPKAPK2, IL10, CXCR4, STAT6, NHERF1, KRT17, NAP1L1, TNNI3, TFPI, ATF4, AGT, MAP7, UGT2B17, BCAT1, IFI6, PHLDA2,
ATF5, TNFSF10, IDI1, FGFR1, FHL2, MMP2, NEK6, TIPIN, MYO6, SLC22A8, FAM171A1, IL1R1, IRF7, NRIP1, PKP2, S100A9, ABCC4, PRC1, TYMS, SLC19A2, CYFIP2, CGREF1, CUBN, MDFIC, LGALS3,
CDK6, CCNF, COL2A1, VGF, IMPDH2, CYCS, TUBB3, CSF2, BIRC3, OGG1, WEE1, NFKBIA, LGALS8, SYNPO2, STYX, GCLC, HERPUD1, PCK2, TNFRSF11B, CYP1A2, RXRG, UCP1, THBS1, PPP1R17, ALOX12,
CDK7, MT1X, EGR1, ID3, TULP3, RBM17, HLA-G, RAB1A, CLCN3, HSPA2, SCD, BCAR3, GINS1, GPX1, PTK2B, SOD1, BIRC2, THBD, EMP3, SAT1, CFLAR, IRS1, SPON1, PLN, KRT8,
BUB1, PRKACB, SCNN1A, NXN, DCN, GSK3B, CLU, INSIG1, USP18, RRM2B, TGFB2, PNMA2, SNAP29, TPI1, IER5, SERPINB2, VLDLR, KIF20A, CEBPB, CYP2E1, IGFBP7, ANKRD1, TNC, XIAP, KLF9,
TRAF2, PLK4, HLA-A, SMARCC1, TK2, PDXK, NR2F1, SLC16A6, FADS2, XBP1, BARD1, NINJ1, SLC16A3, PIK3CD, SNRPA, CTSB, LCN2, SHH, WARS1, ACTG2, HMGCS1, FOXO1, ID2, GLRB, HSPA1A,
TRIM22, NBR1, CPT1A, CYP26B1, TSC2, PMAIP1, POR, NRP1, MCM2, PBX2, SATB1, TMSB10, TNFSF9, SERTAD2, DDIT4, MCM6, IGF1R, GAMT, TFPI2, DUSP10, SLC6A8, AURKA, SGCE, ACTA2, MFGE8,
NFAT5, ZFP36L1, VCAM1, BID, MGST2, RUNX1, MAPK9, BPTF, AK4, ALAS1, TK1, PRL, ATP7A, XRCC5, ACACB, PELO, TDRD7, GNAT1, ANGEL2, MCM10, GFAP, GCLM, SLC31A2, EFHD2, LPP,
LRBA, RHOBTB3, TXNRD1, FDFT1, SQLE, LEF1, PRPH, PRPS1, CAP2, SLBP, SLC4A8, TJP3, IGFBP5, PRNP, MAPK14, SERPINE1, FANCC, PARD3, PSD3, MLLT11, SLC25A13, RGS16, SDC1, TGIF1, PNN,
AVPI1, MACF1, HLA-F, CDKL5, SLC31A1, MCM7, HBEGF, UGT1A1, LDLR, ALOX5AP, SORBS2, TMEM158, KPNA2, DHRS3, KIF23, KITLG, ARG1, ATP2A2, BNIP3, EXTL1, SFN, TPMT, FKBP1B, CD53, H1-10,
IFITM2, BST2, PHIP, RGS4, FCGR2B, MSH6, STMN1, ILF3, CCNH, CD151, SLC26A2, FSHB, NEDD9, NR1I2, APAF1, MKI67, GPX2, FASLG, GOLGA8A, SAV1, CD52, GNG11, PPM1B, RARA, HSPA8,
ANXA4, PDIA4, KRT18, KCNA7, CCN2, H4C3, ATP5F1D, NPR1, VAV3, TCF3, ATP2A1, NME1, RHOQ, APC, FADS1, CD83, MAP3K1, ACACA, PHC2, PKNOX2, TDRD3, RNF152, SWAP70, PPAT, STX3,
EIF4B, PLAT, GDF15, NTF3, KLF5, STC2, SOX9, CTNNB1, CXCL1, CYP2C19, AKT2, TAT, ARF1, ASNS, DDR1, FNBP1, RANBP1, CD55, CD68, NFE2L2, DNMT3B, CXCL2, P3H3, SAP30, GLOD4,
NIFK, DNMT1, CCN1, FUT8, EIF3A, SDS, ASL, RHOU, SPP1, XDH, TXNIP, CCNB2, NASP, MXI1, PSMC3IP, ST3GAL5, CKS2, GATA3, ISLR, IFI16, IGSF11, SCCPDH, TRAF3IP2, POLG, FBLN5,
OGA, DBF4, TPM2, ERBB4, POU2F1, COL3A1, STK39, NFIC, CHEK2, GPX3, MCM3, HLA-B, CDA, KCNH2, MARCKS, CDC42, CSF1, ME1, BAK1, VAV1, CSGALNACT1, GFRA3, MAOA, HSP90B1, VDR,
SLC22A3, PTP4A1, STOM, TOP2B, ALDH3A1, STAR, AREG, MDM2, DCK, PCDH7, MCM5, NUPR1, COL11A2, PIK3CA, GSR, NBN, RAD51C, HNRNPH1, FBXW4, PPM1D, PALLD, ITGA9, MAPK8, NQO1, PPARG,
CCND2, FASN, ANP32A, BLM, DCXR, LPL, CDH1, BLMH, TRIM38, ECE2, GSTA1, TRIB3, CYP26A1, PLK1, PDLIM7, EPOR, DST, NOCT, SPON2, GAS1, LHB, PLK2, TPD52L1, TMSB4X, TUBB2B,
CYP1B1, AR, TTC23, SPRR1B, MLLT10, ZCCHC24, RASGRP2, S100A4, CHKA, TNFAIP8, SRSF2, NTRK2, IFIT2, ZBTB16, GINS2, PDE4B, ZNF189, VAT1L, GAD1, ELOVL6, TUBA4A, TGIF2, CTSH, DEPDC7, ORM1,
G0S2, MTUS1, CD59, GRB10, FDXR, BCLAF1, LAMB3, ACKR3, MMP3, CTSD, LHFPL2, CYP2A6, H1-3, PCBD1, EFNB3, ECHDC3, NOD1, CUL5, CYP2B6, TOB1, RBBP4, SQSTM1, ITPR1, UBE2C, MSMO1,
LMCD1, PROCR, SRM, AIFM1, DPYD, KCNAB2, LAP3, BUB3, REST, NPHP4, POLD3, BPI, MTFR1, SH3BGRL3, ITGB5, PAWR, POLB, TNFRSF19, MYH10, EPHX1, PRKCD, HSPE1, MAP1LC3B, ERCC2, NCOA3,
CRABP2, DFFA, PSMA2, PSRC1, MX1, HIF1A, PLAGL1, HHEX, PTPRF, ACER2, GBX2, WNT10B, RAB6A, WNT2B, APLP1, ACIN1, PSMB9, DNAJB1, RHOB, ADH4, PTPRC, CAMK2B, FN1, ITGB2, PRLR,
ALDH1B1, LCK, CSNK2A1, ALOX15, S100P, EBP, GEM, PSAP, ASAH1, POSTN, FAABTP, PDSS1, HSPB3, LARP6, PPM1G, INKA2, BMAL1, ZNF200, ZMAT3, HTRA1, OLFM3, CTH, MT1A, IPO4, KLK6,
PRMT2, SLC22A6, BMP4, DNASE1, NAT2, RELN, ACTC1, MAP2K3, SERPINE2, AHNAK, HSPD1, CCL4, ICAM1, PRTN3, SNRPD1, ALDH1A3, FARS2, RFTN1, NECTIN2, MUC1, PNPLA2, TMOD1, PTH2R, KLF6, CREB1,
HK1, S100A11, ECHS1, SOCS1, RBL1, GCOM1, PPP2R1B, TNFRSF14, IFI35, EPN2, MLLT3, TROAP, RPL21, LIG1, IGF1, EDNRA, MMP10, MAP3K8, RCAN1, CCL5, CES2, ADIPOR2, ROBO2, CDC37, NEK4,
MFN2, UQCRB, PAIP1, PLXNB2, PALM2AKAP2, SEPHS1, FHL1, CASP2, ECI1, HNRNPL, PDE5A, DUT, WNT5A, EZH2, LAMC2, HSPA4L, DIAPH1, TMEM127, LPIN1, VCAN, SLC37A1, SLC61A1, MEIS2, CALR, GALNT3,
EPS8L2, NDUFS5, ZMYND8, FOXC1, HAT1, PWWP2B, ESR1, FEN1, VCL, DNAJC3, SLC1A5, RGS2, TNFSF11, CANX, TBX21, TBX3, OPA1, COL5A3, POU5F1, PTX3, GFPT1, CASP6, TIMP3, BRAF, NES,
CD36, ITGB1, NFATC4, ZNF45, MPST, TGOLN2, GAPDH, FUCA1, CHRNE, TIMM17A, STAT5A, CRYBA4, E2F8, MMP9, NOS3, ANXA2, PTK2, BAD, TYMP, DMD, MAF, NRGN, NFYA, DACT2, ARL4C,
TENT5A, KLF13, ADAM19, MYCN, BMP7, EIF5, MVD, TGFA, SST, PBK, SESN1, MYOD1, CRABP1, CD34, ANK2, RAB20, NDUFA5, NAB1, MAPK7, RGS10, TERT, VIM, TRMT44, PRKDC, SLC35A4,
CST3, MYB, PROC, VWF, OCIAD2, TNFRSF10C, TGM2, PMEL, SOCS7, HIC2, KEAP1, MAP2K2, EPCAM, MYL9, CTNNAL1, EIF2A, GAST, YBX3, SNCG, F12, TRAF5, HMGN3, ATXN1, CRYM, HINT1,
ARF6, DDAH2, INA, GPR137B, KRT23, NEXN, PTPRE, CYP3A5, IER3, SCN1B, ANGPTL4, NGEF, DLL1, RABGGTB, GRK3, ANGPTL2, CSTF3, FLOT1, FNDC3B, XAF1, PAK2, ITPR2, HNRNPAB, CARHSP1, S100A1,
ARHGEF3, MEX3B, BCL6, S100A10, SMAD7, PFKFB3, SRXN1, ZNF655, TAFA5, MSI1, CST7, EMP1, ARC, F13A1, OAS1, ESM1, PRKCI, SLC12A3, PTPN3, TANK, SPHK1, AFP, HSD17B2, PLEKHF1, MEST,
DUSP14, TOPBP1, DLX2, SSR1, NRTN, NAV2, PLCG1, ABCC5, IGFBP4, GJB2, ERBB3, CHST7, RINL, CEP41, RNF7, HSPA5, PRKAR1B, DTYMK, ATP7B, TCN2, FOSL2, BSCL2, UBE2N, SLC20A1, RRAS,
SYNJ2, GAS7, DUSP5, ETV4, EIF4EBP1, PPP1R1B, CDK4, ALPL, NDRG1, NID2, HACL1, PPP1CB, FLNC, DAXX, GFRA2, SRSF3, PCOLCE, MAP4, GRINA, KCNK1, PLP2, RPS6KA2, TJP2, IRF6, RCAN2,
GSTT2, COL4A1, KIT, SOCS2, CALM1, SESN2, INHBE, SIPA1, TMC6, CLDN1, AGAP3, ZFAND2B, SGK1, XRCC6, TMEM108, SLIT1, BBOX1, UBE2L6, GAB1, ABHD2, ARHGEF19, MEOX2, ADAM9, HPCAL1, SLC30A1,
GJB1, HADH, EEF1A1, CXCL10

Gene list: Pancytopenia
Link: http://ctdbase.org/detail.go?type=disease&acc=MESH:D010198
